Organism: Homo sapiens
Source: DisGeNET, all sources
Class: Congenital Abnormality

Score 0.1 to 0.3 (13):
- DHCR24 (24-dehydrocholesterol reductase)
- GATA4 (GATA binding protein 4)
- GATA6 (GATA binding protein 6)
- LFNG (LFNG O-fucosylpeptide 3-beta-N-acetylglucosaminyltransferase)
- TBX5 (T-box transcription factor 5)
- NR2F2 (nuclear receptor subfamily 2 group F member 2)
- WT1 (WT1 transcription factor)
- CITED2 (Cbp/p300 interacting transactivator with ED-rich tail 2)
- DLL3 (delta like canonical Notch ligand 3)
- CRELD1 (CRELD disulfide isomerase 1)
- HES7 (hes family bHLH transcription factor 7)
- RIPPLY2 (ripply transcriptional repressor 2)
- MESP2 (mesoderm posterior bHLH transcription factor 2)

Score below 0.1, mostly text-mined (1):
- DHCR7 (7-dehydrocholesterol reductase)

Disease: Pulmonary Venous Return Anomaly
UMLS: C4551905
